microRNA set: cellular component
Species: Homo sapiens
Database: miEAA, miRPathDB GO Cellular component mature

microRNAs (69):
hsa-miR-3191-3p, hsa-miR-324-5p, hsa-miR-8085, hsa-miR-27a-3p, hsa-miR-548c-3p, hsa-miR-744-5p, hsa-miR-200c-3p, hsa-miR-195-5p, hsa-miR-30a-5p, hsa-miR-222-3p, hsa-miR-615-3p, hsa-miR-6878-5p, hsa-miR-148a-3p, hsa-miR-6838-5p, hsa-miR-215-5p, hsa-miR-584-5p, hsa-miR-633, hsa-miR-23a-3p, hsa-miR-99a-5p, hsa-miR-4310, hsa-miR-193b-3p, hsa-miR-3611, hsa-miR-21-5p, hsa-miR-155-5p, hsa-miR-30c-5p,
hsa-miR-423-3p, hsa-miR-19a-3p, hsa-miR-199a-5p, hsa-miR-342-3p, hsa-miR-186-5p, hsa-miR-663a, hsa-miR-17-3p, hsa-miR-100-5p, hsa-miR-219b-3p, hsa-miR-149-5p, hsa-miR-503-5p, hsa-miR-3928-3p, hsa-miR-4306, hsa-miR-7157-5p, hsa-miR-10a-5p, hsa-miR-130b-3p, hsa-miR-132-3p, hsa-miR-6792-5p, hsa-miR-331-3p, hsa-miR-548l, hsa-miR-302f, hsa-miR-378a-3p, hsa-miR-424-5p, hsa-miR-1-3p, hsa-miR-484,
hsa-miR-185-5p, hsa-miR-30d-5p, hsa-miR-877-3p, hsa-miR-218-5p, hsa-miR-6731-5p, hsa-miR-296-3p, hsa-miR-497-5p, hsa-miR-30b-5p, hsa-miR-23b-3p, hsa-miR-92a-2-5p, hsa-miR-412-3p, hsa-miR-15b-5p, hsa-miR-18a-5p, hsa-miR-15a-5p, hsa-miR-4762-5p, hsa-miR-4721, hsa-miR-203a-3p, hsa-miR-4644, hsa-miR-96-5p
